# rRNA catabolic process

Organism: Gallus gallus
Source: Gene Ontology annotations
Aspect: biological process
Evidence codes: IBA biological aspect of ancestor; IEA electronic annotation

The chemical reactions and pathways resulting in the breakdown of rRNA, ribosomal RNA, a structural constituent of ribosomes.

Genes annotated directly (7):
- EXOSC5 (exosome component 5): involved in, IBA
- DIS3L (DIS3 like exosome 3'-5' exoribonuclease): involved in, IBA; IEA
- DIS3 (DIS3 homolog, exosome endoribonuclease and 3'-5' exoribonuclease): involved in, IBA; IEA
- XRN1 (5'-3' exoribonuclease 1): involved in, IBA; IEA
- ERN2 (endoplasmic reticulum to nucleus signaling 2): involved in, IEA
- EXOSC8 (exosome component 8): involved in, IBA
- EXOSC6 (exosome component 6): involved in, IBA

Further genes annotated to more specific terms (2):
RIOK3, RNF10

Identifier: GO:0016075
Synonyms: rRNA breakdown; rRNA catabolism; rRNA degradation
Parent terms: is a RNA catabolic process; is a rRNA metabolic process
Child terms with annotated genes: nonfunctional rRNA decay (2)
